Set: PMC2887678__F1
Species: Homo sapiens
Database: Harmonizome dataset PFOCR Pathway Figure Associations 2023
Description: Analysis and metabolic engineering of lipid-linked oligosaccharides in glycosylation-deficient CHO cells. (Pathway Figure Optical Character Recognition, )
Study: PMC2887678
Link: https://pfocr.wikipathways.org/figures/PMC2887678__F1.html
Set type: pathway

Genes (11):
- ALG10 (ALG10 alpha-1,2-glucosyltransferase)
- ALG11 (ALG11 alpha-1,2-mannosyltransferase)
- ALG12 (ALG12 alpha-1,6-mannosyltransferase)
- ALG13 (ALG13 UDP-N-acetylglucosaminyltransferase subunit)
- ALG14 (ALG14 UDP-N-acetylglucosaminyltransferase subunit)
- ALG2 (ALG2 alpha-1,3/1,6-mannosyltransferase)
- ALG3 (ALG3 alpha-1,3- mannosyltransferase)
- ALG6 (ALG6 alpha-1,3-glucosyltransferase)
- ALG8 (ALG8 alpha-1,3-glucosyltransferase)
- ALG9 (ALG9 alpha-1,2-mannosyltransferase)
- DPM2 (dolichyl-phosphate mannosyltransferase subunit 2, regulatory)
